Phenotype: abnormal chromatin organization during G0
Species: Schizosaccharomyces pombe
Database: PomBase single-locus phenotype annotations
Description: A cellular process phenotype in which any process of chromatin organization is abnormal when the cell is in G0 phase. Chromatin organization results in the specification, formation or maintenance of the physical structure of eukaryotic chromatin.
Identifier: FYPO:0003871
Synonyms: abnormal chromatin organisation during G0; abnormal chromatin organization during cell quiescence; abnormal chromatin organization during quiescence
Parent terms: is a abnormal chromatin organization
Child terms with annotated genes: decreased histone H3-K4 dimethylation during G0 (1); decreased histone H3-K4 trimethylation during G0 (1); abnormal heterochromatin organization during G0 (1)

Genes whose perturbation gives this phenotype (1):
- rpn12 (proteasome regulatory particle lid subunit RPN12): mts3-1 (unknown, Not assayed or wild type, microscopy) PMID:20133687

Further genes annotated to more specific terms (2):
- leo1 (RNA polymerase II-associated Paf1 complex protein Leo1)
- sam1 (S-adenosylmethionine synthetase)
